# TBX5 (T-box transcription factor 5)

Organism: Homo sapiens
Source: ChEA3 tissue library, ovary
Content: genes co-expressed with the factor in samples of this tissue

Co-expressed genes (300):
OR4N1P, RP11-419M24.1, XKR3, SLAMF9, OR4A11P, CD8B2, ZAR1L, SERPINB13, SLC19A4P, RP11-609L23.2, AC007064.22, CTA-326K9.1, RPS7P12, SETP7, RP11-158D2.1, RP11-679I18.4, RP11-179A10.2, AC002075.4, RP11-262M14.2, RP11-336N8.2, FDPSP4, RPLP2P1, SFR1P1, RP11-646E18.3, VN2R3P,
UBE2L4, MIX23P5, CICP2, RP1-308E4.1, TAF9BP2, RPL23AP80, RPS27P29, RPL12P21, AC108059.4, RP11-252I14.1, EBAG9P1, AC002310.10, AC005086.2, RP11-341D18.5, SAP18P2, HSPE1P27, SLC39A12, HNRNPA3P1, MGAT4EP, CDCA4P1, DNAJC19P8, RPL29P12, RP11-417N10.5, AC093106.6, KRT8P3,
RAD1P1, RP11-255B23.1, RP5-849H19.2, GSTT4, TRBV5-6, RP11-87O11.1, RP13-177J6.4, RP11-123N4.4, SETP1, RP11-430C1.2, RALGPS2, CBX5P1, OR2V1, RNF212B, YPEL2, RP11-397J20.1, RP11-534L20.4, RP11-393I2.2, KRTAP5-4, RP11-30L15.4, RPS27P23, HNRNPDLP2, ACRBP, RP11-6B6.3, RP11-34P13.16,
SLC4A9, OGFOD1P1, RP11-173G21.1, KLHDC1, OR5P4P, RP5-994D16.11, UNC93B6, FRA10AC1, RGS6, UCN2, RAB6C, DRC7, RP5-961K14.2, COLEC10, CTD-2535L24.2, SUPT3H, RP11-12A20.4, RP11-313I2.5, ATOH7, CTRL, KRT17P3, AC000095.9, RP1-140K8.2, JRKL, TPM3P7,
ZSCAN5DP, PLCL1, LETM1P2, CTD-2122P11.1, HSFY2, CLNS1AP1, RP11-193H5.8, KPNA7, RP11-491H9.3, PNRC2P1, SLAMF7, DCDC2C, RP11-20I20.1, GPR141, TATDN2P1, PDE8A, SDAD1P1, PDCL3P5, RP11-9L18.2, NOP56P3, RBMXP4, L1TD1, CTD-2318O12.1, LILRA1, THAP9,
RPL7P10, SNTG2, SLAMF6, HSPA8P7, RP11-674I16.2, RP4-777O23.3, PTGES3P3, TRMO, PMS2P5, IGKV3-7, EFCC1, PCDHB9, RP11-305B6.1, ZNF239, RBM41, ZSCAN16, MYOCD, ARHGEF19, RPL14P3, RPS9P1, PRICKLE2, USP17L19, AC087163.2, PMCHL1, ZNF77,
NPB, AGAP7P, RP11-339B9.1, EXD1, AC009065.1, CRIPTO, CTD-2090I13.3, CEP83, METTL25, AC015688.3, SLC25A5P7, TREX2, ZNF215, RIN1, MTATP8P2, EXOC5P1, LMX1A, RNASEH2A, OFD1P17, INPP5B, DNAJB12, ILF2P1, TAS2R20, GUSBP1, RP11-23E10.4,
ZNF843, TAS2R15P, RP11-566K19.9, LURAP1, DUOXA1, ZDHHC22, RPL6P27, FAM43B, SSUH2, RLIG1, RP11-567O18.1, GIMAP7, ICE2, NMNAT1, ZNF257, ADAM29, MORN4, GTSF1, SMN2, TTC7B, CTD-2049O17.1, C1orf35, RASL11A, SLC24A4, CA6,
SPDYE10, RP11-561O4.1, TATDN2P3, MGST3, TLR8, ASXL3, GABRA6, RP11-432B6.3, INO80C, UBE2MP1, MTND4P30, HNRNPA3P12, EFCAB10, AC093724.2, TAS2R31, N4BP2L2, C1orf216, GRAMD4P3, ST8SIA5, BMAL1, KIR3DX1, KIF5A, IRGQ, EYS, LRRC49,
FAM216B, GPALPP1, C1orf74, EMBP1, STAG3L5P, DRC4, OR11H13P, NIPA2P1, GLIPR1L2, FCRL2, RP11-760D2.7, IGFBP5, ARHGAP22, VPS8, RP13-512J5.1, C3orf62, PRR16, HSPA8P8, CH17-5A7.1, MYO3A, NPM1P22, APC2, DIAPH2, GIMAP5, CLSTN2,
CLP1, RP11-79D8.2, GRIK4, GSG1L, KIN, ERVFRD-3, TMEM120A, TRIM52, RP11-628J14.1, PCDHGB4, CEP128, FAM86FP, RPSAP54, RPSAP9, CTD-3138B18.4, ZSCAN20, RP11-72B4.2, GLIS1, OR7E12P, SLC26A8, LANCL2, GDF6, DAOA, MLANA, CMKLR1,
COL5A3, CRYBA1, TTC6, EEF1A1P31, ZSCAN2, SMARCA2, RBM45, RP11-927P21.5, MARK2, RP11-584P21.4, TMEM26, C11orf65, MTIF2, SLC22A9, LILRA6, SBF1P1, GRHL1, RP11-548H18.2, RP11-1277A3.2, HMGB1P14, SLC5A9, ZNF521, FAM91A3P, USP17L16P, RP11-437B10.1
